Organism: Homo sapiens
Source: Harmonizome dataset CTD Gene-Chemical Interactions
Set type: chemical
Association: gene-chemical associations by manual literature curation
Measurement: association by literature curation

Genes (211):
PRDX6, HSPA5, NLN, CREBBP, NAPA, HSP90AA1, MME, PGM2, TERT, NUCLEOLIN, ARG1, HNRNPU, TLE3, GGCT, FTH1, EIF2S3, UPF1, RMDN1, CTSD, ASNS, SERPINB5, PAK2, CKB, DDX5, ACADSB,
RPL24, ILF3, LMNA, GFM1, NCOA1, KIF5B, SHMT2, SEC23A, HIBADH, PSMD2, CLU, ARG2, PSMC1, EZR, HNRNPH2, SMS, IDE, KLK2, DEK, CANX, G6PD, FASN, AMH, FKBP5, PTHLH,
DCUN1D1, ATF3, ITGB1, UAP1, RPS9, RPL4, SLC25A6, UBA6, FDFT1, HMGB1, IMMT, DARS1, PDXK, TBCC, KRT8, XPNPEP1, PDIA3, PSMC3, HNRNPH1, GSS, CTNNB1, CDKN2A, GANAB, NKX3-1, CTSB,
NR3C2, GOT2, PSMC2, ANXA4, IL6, ATR, TP53, EPHX2, KRT1, KDM3A, CXCL8, USP5, PABPC1, ARHGAP1, CAPZA1, SELENBP1, INSIG1, PRPS2, PGR, RPS20, MAPK1, PKM, FOLH1, ARCN1, ACSL3,
KRT18, RPN2, RPS26, CHEK1, AIP, H2AX, GLOD4, MAD1L1, RPSA, VCL, TXNRD1, HSD17B4, TUBB, VTA1, PDXDC1, RPS8, GLUL, ATM, HSPB1, PRKACB, SIL1, ATP1A1, B2M, AR, CNDP2,
LDHD, ITGA2, DDX1, CHEK2, PPP2R2A, DLST, UFD1, TRIM28, UXT, PARK7, GSPT1, EGFR, PLIN3, CLTC, HMGCS1, ERP44, RPS16, LDHA, PRKCA, CAPZB, XRCC5, NCOA2, HTRA2, HNRNPF, EWSR1,
PHGDH, EIF3E, AKR1A1, VCP, SCP2, AP2M1, KRT10, TARS1, APMAP, PA2G4, RPS3, ACP3, CDH1, FKBP8, HNRNPK, HYOU1, EEF2, ACTG1, AP1M2, TARDBP, HNRNPH3, KLK3, LTA4H, SRC, MAOA,
PRDX3, PSME3, STIP1, PANK4, LDLR, NANS, PHB1, ENO2, PTEN, NCOA3, HMGCR, TALDO1, AKT1, SEPTIN2, CREB1, IDH1, RPL3, RUVBL2, NPLOC4, IDI1, XRCC6, MT3, PDIA6, MAPK3, WARS1,
BLVRA, PDCD6IP, COPB2, ACTB, SESN1, EEF1G, SERPINE1, NDRG1, ALDH9A1, SUCLA2, RPS6

Set: Metribolone
Link: http://ctdbase.org/detail.go?type=chem&acc=D015741
